# GO0030513 positive regulation of bmp signaling pathway

Organism: Rattus norvegicus
Source: miEAA, miRWalk GO mature

microRNAs (5):
rno-miR-1-3p, rno-miR-146a-5p, rno-miR-29a-3p, rno-miR-34a-5p, rno-miR-494-3p
